# succinate:fumarate antiporter activity

Organism: Aspergillus nidulans FGSC A4
Source: Gene Ontology annotations
Aspect: molecular function
Evidence codes: IBA biological aspect of ancestor; IMP mutant phenotype

Enables the transfer of a solute or solutes from one side of a membrane to the other according to the reaction: succinate(out) + fumarate(in) = succinate(in) + fumarate(out).

Genes annotated directly (1):
- ANIA_07287 (protein acuL): enables, IMP PMID:24835019; IBA

Identifier: GO:0005469
Parent terms: is a fumarate transmembrane transporter activity; is a succinate transmembrane transporter activity; is a antiporter activity
